Endothelial cells, Brain
Macaca mulatta, singleCellBase

Subtypes: Vascular endothelial cells
Papers: Single-cell-resolution transcriptome map of Human, chimpanzee, bonobo, and macaque brains
Tissue: Brain

Markers, PMID 32424074 (1):
A2M
